Organism: Homo sapiens
Source: DrugCentral

Targets (6):
- TPMT (thiopurine S-methyltransferase): enzyme
- ABCC5 (ATP binding cassette subfamily C member 5): transporter
- PNP (purine nucleoside phosphorylase): enzyme
- PTGS1 (prostaglandin-endoperoxide synthase 1): pIC50 4.789; enzyme
- PPAT (phosphoribosyl pyrophosphate amidotransferase): inhibitor; mechanism of action; enzyme
- ABCC4 (ATP binding cassette subfamily C member 4 (PEL blood group)): transporter

Compound: mercaptopurine
